ZNF117 (zinc finger protein 117)
Homo sapiens, ChEA3 tissue library, upper GI

Content: genes co-expressed with the factor in samples of this tissue

Co-expressed genes (300):
RP11-763B22.11, RP11-686D22.3, BNIP3P33, RP11-408E1.1, SETP2, FTOP1, AP000662.9, TMPOP2, PCDHAC2, XCL1, RP11-829H16.2, GAL3ST4, MTND1P32, KIT, CH25H, RP1-6P5.2, HTR1E, AKR1C4, RP11-22C11.1, PTP4A3, RP11-409K15.1, NRM, KIF26B, SSTR3, RPL29P7,
BTBD18, ALG5, RP11-393N4.2, PTGS2, AKR1A1, ZNF730, NPR3, NAP1L1P3, ASPA, SLC35A5, RPS6P25, H2BC16P, SOWAHC, BMP5, BANF2, BTAF1, SLITRK3, GOLGA8O, FUT2BP, FBN2, LIX1L, IQGAP2, TIFA, HSPE1P4, SLC2A13,
EDN3, PCDHB5, CCNB2P1, LCE2B, RSL24D1P8, OR7E154P, CAV3, SALL4P5, FAM135A, H3-3B, RP11-196I18.3, ZNF470, COLEC12, PLAT, SLAMF6, MOB4, SPATS2L, TMSB4X, MZF1, RP11-119F7.3, DET1, ALDH1A2, ZNF229, C1orf56, STRA6,
GPR153, ADGRG4, RGS14, CTC-435M10.3, SPARC, RP11-508N12.3, PCDHB16, NUDT8, THSD7A, RCN2, CYP2T1P, SLC24A3, AC083899.1, RPSAP10, GS1-184P14.2, SOX1, C1QTNF2, MRPL19, GTF2IP20, USP9YP12, AC011742.5, RPL17P3, Z83313.1, DOK6, RPS3AP23,
SNRPD2P1, RP11-641C17.2, RPL30P3, RP11-45P15.2, BAG2, FHL3, ZNF28, FAM227B, INTS6L, TRPM3, SLC30A4, TMEM200A, AC010091.1, RHCE, WI2-89927D4.1, VIM, IRF2, SPARCL1, PPP1R15A, CWC27, FOXP2, SMC6, KDM3A, C18orf63, PPIAP13,
PDE6A, RP11-777F6.3, RPL7AP33, LL0XNC01-116E7.5, GDNF, RP11-466F5.9, PCDHB15, LZIC, SIL1, SLC13A1, P4HA1, THRB, CTC-209L16.1, DPP10, ZFHX4, ZNF385B, ZNF800, GPM6B, KHDC4, RP11-6K23.1, MARCHF11, RPS4XP6, DIRC3, FAM185BP, MOGAT3,
CD34, GLIPR2, MYOZ3, ADCYAP1R1, RP11-290L7.3, RP11-548K12.6, AC005019.2, RNF150, GTF2IRD2, GPRASP1, TOMM20L, SGCD, AKR7L, OGN, TPBG, TOMM6, TRIQK, NAA10, TBL1XR1, RP11-632K20.7, TOR1AIP2, LRBA, MARK2P4, ZNF780A, APOBEC3G,
UBR3, POLM, FPGT, LRRK2, RP11-553N16.1, DCUN1D4, YAF2, ANKS1A, SLC36A3, TK2, IFI27L1, HSD17B7, PPFIA4, GDPD4, RHOBTB1, COX6C, ARMCX4, SUGT1P1, RP4-583P15.15, NAP1L5, NT5C3AP1, RGN, RPL23AP49, HSPE1, AC074019.2,
CTC-260E6.9, LRRC39, EEF1B2P4, RP11-864G5.1, LRRC4B, UNC13C, ANKRD50, COL5A2, TMEM126B, COL1A1, NFE2L2, NDN, HAPLN1, FRG1EP, RP11-468H14.1, USP9YP30, COL1A2, CALHM1, L1TD1, ARL6, OR1N2, TPD52L1, GALK1, SOCS5P2, BOD1L1,
PCDH18, POLR2J, RP11-333E13.4, ANKRD35, RP11-158I3.1, PSD, RP11-333E13.2, LRRC72, RPL14P3, CALN1, MATN2, AC008074.1, RP11-299H22.3, ACAP2, RP11-465B22.3, NPM1P37, C16orf78, COL19A1, HMGB1P37, PNRC1, FAM117A, SEC63P1, TMPRSS15, ADGRB3, HUS1,
ERVW-1, BCHE, GUSBP4, VCAN, CTD-2369P2.10, TET1, ZNF461, PAPLN, SUB1, LRRC55, FSD1L, S100PBP, PDGFD, NBPF15, CRY1, TNNI3K, DMBT1L1, GEMIN8, ITGB8, TYW5, GPR132, CYP4F12, TEX15, RP11-234A1.1, ZNF92,
PRICKLE1, IGF1, NUP43, SPMIP11, FOSB, STRADA, CCL22, HSPB1, AZI2, RAB18, CATSPERG, RP11-848G14.5, ZNF566, CNOT4, FSTL1, PCDHGA9, ANTXR1, AC005363.9, ZC3HAV1L, ARL5C, CSRP2, MACROD2, TIGD1, CNTFR, ADAMTS12
